Gene list: GOBP_D_AMINO_ACID_TRANSPORT
Species: Homo sapiens
Database: MSigDB 2026.2.Hs, GO biological process
Description: D-amino acid transport
Exact source: GO:0042940

Members (5):
- NTSR1 (neurotensin receptor 1)
- SLC1A1 (solute carrier family 1 member 1)
- SLC1A2 (solute carrier family 1 member 2)
- SLC1A3 (solute carrier family 1 member 3)
- SLC7A10 (solute carrier family 7 member 10)
